CCL27 (Homo sapiens): relations recorded in MSigDB transcription factor motif sets

CCL27 has its expression controlled by BACH2; CUX1; GATA1; GATA3; JUN; LMO2; MYOD1; REPIN1; TCF3; TFAP4.